Organism: Homo sapiens
Source: Enrichr library GO Molecular Function 2026
Set type: genes annotated to a Gene Ontology molecular function
Resource: http://www.geneontology.org/

Genes (9):
AATF ATF4 CRX DAPK3 DDIT3 MRTFA NRL PAWR PMF1

Gene set: Leucine Zipper Domain Binding (GO:0043522)
